ZNF396 (zinc finger protein 396)
Homo sapiens, ChEA3 tissue library, fibroblast

Content: genes co-expressed with the factor in samples of this tissue

Co-expressed genes (300):
TMEM105, DUOX1, LRMDA, FBXW12, CTB-159G17.3, STMND1, AC005086.2, WDR97, IGHVII-30-43, CTC-281F24.3, CEACAM22P, HMGN2P46, FBXW10, IKZF3, AL645728.1, AL353898.1, HAMP, RP11-307A17.2, MYO1F, CYP1A2, DIRAS2, AL691477.1, RP11-231P20.2, AC090154.1, TCF23,
C2orf81, VAV1, ZNF157, VSIG1, VENTXP4, AC093826.1, YWHAQP5, INGX, RP1L1, RSPH10B2, RSPH10B, FRMPD1, AC069542.1, MEFV, AC016712.1, RASSF6, FAM221A, NLRP12, RP3-499B10.3, ELOCP33, RCSD1, AC007347.1, STAP2, AC110926.4, PTPN7,
SIDT1, PRRG4, CCL22, RP11-270M14.1, AL354828.2, PRSS40A, MORN3, TBC1D27P, FCN1, AC004824.1, AC004824.2, SLC26A8, SENP7, SULT2A1, RP11-551L14.4, SEC14L4, CR1, CFAP97D1, CDH17, ZNF674, MRLN, NECTIN4-AS1, CH17-60O17.11, IGHVII-44-2D, PDE6A,
CYP4F8, PRR19, DNAH3, ACER1, WNT9B, ATP1A4, MTCO1P25, PSMD10P2, AGXT, SLC19A3, CCDC57, SMPD3, CATSPERG, AC156455.2, LILRB1, TMC2, HSCB, TTYH1, PLIN5, FAM9B, DCDC1, FRMPD3, CTB-134H23.3, DNAAF1, SLC13A5,
FUT6, AC004953.1, ITGA2B, IYD, CTD-2026D20.3, AC131263.1, APOC1P1, RP11-531F16.3, ARL11, SPACA6, MDS2, AC009967.3, CD22, TRIM73, MYCBPAP, MPV17L, CREG2, RP11-346I3.2, TNFSF14, RP11-586D19.1, RDH13, CABP4, LRG1, NYAP2, BRDT,
PSPN, ZNF665, IL23R, C5AR1, TSLIG3C, FCRL2, AL365202.1, AC008759.1, RENBP, RP11-624J6.2, BNIP3P28, RP11-339B9.1, AL353662.1, SPN, TBC1D30, ATP6V0D2, ZNF793, ANXA13, FFAR4, SPATA31C1, RP11-382D8.5, GP2, CARD14, UBE2Q2P2, ODAPH,
WFDC8, ZC3H12D, TRPM6, ABHD1, RASL10B, DFFB, CYTH4, SPATA6L, CD300LG, CLEC7A, RPL21P135, ZNF283, BNIP3P37, RNF125, SYNE4, MRPS17P1, ZNF843, NOTO, SLC47A1, ANKRD45, HTR3B, RP11-583F2.1, TCERG1L, PYGM, TMEM266,
TMEM236, MANSC1, SNX29P2, FER1L5, TTLL10, CELA2A, CA1, CA6, DMC1, TMEM150B, AC073657.1, PLA2G2D, SCIMP, VWA5B1, KLC3, AC092933.4, APOBEC3D, CLEC3A, LINC03042, CFAP107, TRPV3, NOS2P3, ITK, CYP2B7P, KCNJ14,
NIM1K, AKR1D1, PIGR, FGF22, HYAL4, ZNF785, CA5A, FRRS1L, AARD, PTCHD1, GLRA1, HRH4, AGBL4, TNFRSF9, KRTAP9-6, CLEC4M, KIR3DX1, OR1AB1P, KLK10, TASL, CCNB3P1, PTMAP5, IGHVII-20-3, FGD5P1, RP11-809N15.3,
RP11-347C12.3, PKD1L2, ZNF169, ZNF713, AK7, CDC20B, RPL21P122, BPIFB1, SLC52A3, RP11-566K19.12, PDILT, PCDHGA8, RP13-198D9.4, TERB1, ZNF620, MAGEB10, RRN3P1, CEACAM1, PRSS27, TMEM145, PBOV1, METTL2B, SLFN12L, AOAH, C2orf80,
CLNK, COL28A1, IAPP, RP11-217O12.1, CIBAR1P2, MAP4K1, SPRYD4, RP5-1000K24.2, ATP5F1EP2, G6PC2, CCDC200, ARHGDIG, C4BPB, RPS6KA5, TTC16, BICDL1, SIGLEC10, RP11-124D2.7, OPRD1, PIWIL1, KCNG4, VSTM1, TRIM58, EIF3EP2, AC010287.1,
FAM9C, ST18, SV2C, NOS1, RPS6KL1, SLIRP-OT1, SYTL1, SHE, RPS6P20, CRIPTO3, CATSPER2P1, SEC14L6, CTD-2521M24.4, C16orf95, TERB2, FCAR, GGT6, PLEKHD1, SRGAP3, CTCFL, FAM227A, SH2D3A, FLACC1, DNAJB13, ACAP1
